Organism: Homo sapiens
Source: miEAA, NPInter mature

microRNAs (7):
hsa-miR-1234-3p hsa-miR-124-3p hsa-miR-1287-5p hsa-miR-3164 hsa-miR-506-3p hsa-miR-552-3p hsa-miR-573

microRNA set: MRI1
